SPP1 (Saccharomyces cerevisiae): relations recorded in curated interaction databases

SPP1 interacts with ARR1 (BioGRID) [PMID 22875988]; CCR4 (BioGRID) [PMID 29158339]; CCT2 (IntAct) [PMID 19536198]; CCT4 (IntAct) [PMID 19536198]; CCT7 (IntAct) [PMID 19536198]; ORC2 (BioGRID) [PMID 18845545]; ORC3 (BioGRID) [PMID 18845545]; SDC1 (IntAct/BioGRID) [PMID 11742990, 16429126, 16554755]; SSA1 (IntAct) [PMID 19536198]; SSA2 (IntAct) [PMID 16429126, 19536198].
SPP1 is in a complex with SDC1 (IntAct) [PMID 12764140, 14681455, 16582434, 16980427].